Gene set: sinonasal
Species: Homo sapiens
Database: Harmonizome dataset GeneRIF Biological Term Annotations
Set type: biological term
Association: gene-biological term associations from literature-supported statements describing functions of genes
Measurement: association by literature curation

Genes (59):
- CEBPA (CCAAT enhancer binding protein alpha)
- BIRC5 (baculoviral IAP repeat containing 5)
- SOX2 (SRY-box transcription factor 2)
- CDKN2B (cyclin dependent kinase inhibitor 2B)
- SPINK5 (serine peptidase inhibitor Kazal type 5)
- OCLN (occludin)
- BRAF (B-Raf proto-oncogene, serine/threonine kinase)
- CAMP (cathelicidin antimicrobial peptide)
- HIF1A (hypoxia inducible factor 1 subunit alpha)
- ASCL1 (achaete-scute family bHLH transcription factor 1)
- CDKN2A (cyclin dependent kinase inhibitor 2A)
- MMP9 (matrix metallopeptidase 9)
- FSCN1 (fascin actin-bundling protein 1)
- EGFR (epidermal growth factor receptor)
- ERBB2 (erb-b2 receptor tyrosine kinase 2)
- CALB2 (calbindin 2)
- TLR9 (toll like receptor 9)
- VEGFA (vascular endothelial growth factor A)
- ADRB2 (adrenoceptor beta 2)
- PAX3 (paired box 3)
- MSX2 (msh homeobox 2)
- CHIA (chitinase acidic)
- NRAS (NRAS proto-oncogene, GTPase)
- KRT7 (keratin 7)
- SOX10 (SRY-box transcription factor 10)
- CLU (clusterin)
- SPP1 (secreted phosphoprotein 1)
- CTNNB1 (catenin beta 1)
- MIR34A (microRNA 34a)
- CCND1 (cyclin D1)
- SERPINE1 (serpin family E member 1)
- LGALS4 (galectin 4)
- CDX2 (caudal type homeobox 2)
- IL33 (interleukin 33)
- ANXA2 (annexin A2)
- TNFSF10 (TNF superfamily member 10)
- MMP2 (matrix metallopeptidase 2)
- MMP14 (matrix metallopeptidase 14)
- KRAS (KRas proto-oncogene, GTPase)
- ANXA1 (annexin A1)
- F11R (F11 receptor)
- PIK3CA (phosphatidylinositol-4,5-bisphosphate 3-kinase catalytic subunit alpha)
- DLEC1 (DLEC1 cilia and flagella associated protein)
- IFNG (interferon gamma)
- TP53 (tumor protein p53)
- PLAUR (plasminogen activator, urokinase receptor)
- SMARCB1 (SWI/SNF related BAF chromatin remodeling complex subunit B1)
- SLC2A1 (solute carrier family 2 member 1)
- CD34 (CD34 molecule)
- SERPINB4 (serpin family B member 4)
- BCL2 (BCL2 apoptosis regulator)
- KIT (KIT proto-oncogene, receptor tyrosine kinase)
- PLAU (plasminogen activator, urokinase)
- CCL26 (C-C motif chemokine ligand 26)
- MKI67 (marker of proliferation Ki-67)
- NOS2 (nitric oxide synthase 2)
- SOCS3 (suppressor of cytokine signaling 3)
- TOP2A (DNA topoisomerase II alpha)
- CLDN2 (claudin 2)
